# RNA polymerase III general transcription initiation factor binding

Organism: Mus musculus
Source: Gene Ontology annotations
Aspect: molecular function
Evidence codes: IEA electronic annotation; ISO sequence orthology

Binding to an RNA polymerase III transcription factor, a protein required to initiate or regulate transcription by RNA polymerase III.

Genes annotated directly (1):
- Zbtb43 (zinc finger and BTB domain containing 43): enables, IEA; ISO

Further genes annotated to more specific terms (2):
- Mtor (mechanistic target of rapamycin kinase)
- Optn (optineurin)

Identifier: GO:0001025
Parent terms: is a general transcription initiation factor binding
Child terms with annotated genes: TFIIIA-class transcription factor binding (1); TFIIIC-class transcription factor complex binding (1)
